Structure: embryonic optic lobe primordium
Species: Drosophila melanogaster
Database: Alliance of Genome Resources curated wild-type expression
Description: Primordium of the late extended germ band and closure embryo that gives rise to the embryonic/larval optic anlage. It corresponds to the middle region that develops from the visual primordium.
Identifier: FBbt:00000186
Parent terms: is a developing embryonic structure; is a primordium; is a anterior ectoderm derivative; part of late extended germ band embryo; part of dorsal closure embryo
Child terms with annotated genes: embryonic inner optic lobe primordium (7); embryonic outer optic lobe primordium (2)

Genes expressed here (113):
- Ama (Amalgam): (embryonic stage 16, RNA in situ); (embryonic stage 13, RNA in situ); 4 more
- ase (asense): (embryonic stage, RNA in situ) PMID:2510998; (embryonic stage, RNA in situ) PMID:8565817; 1 more
- bib (big brain): (embryonic stage 14, RNA in situ); (embryonic stage 13, RNA in situ); 4 more
- Blimp-1 (Blimp-1): (embryonic stage 12, RNA in situ); (embryonic stage 11, RNA in situ)
- boi (brother of ihog): (embryonic stage 13, RNA in situ); (embryonic stage 14, RNA in situ); 2 more
- cbt (cabut): (embryonic stage 15, RNA in situ); (embryonic stage 12, RNA in situ); 4 more
- CG10479 (uncharacterized protein): (embryonic stage 15, RNA in situ); (embryonic stage 13, RNA in situ); 4 more
- CG11426 (uncharacterized protein): (embryonic stage 14, RNA in situ); (embryonic stage 13, RNA in situ); 2 more
- CG11696 (uncharacterized protein): (embryonic stage 14, RNA in situ); (embryonic stage 16, RNA in situ); 4 more
- CG13698 (uncharacterized protein): (embryonic stage 13, RNA in situ); (embryonic stage 14, RNA in situ); 2 more
- CG13894 (uncharacterized protein): (embryonic stage 14, RNA in situ); (embryonic stage 12, RNA in situ); 4 more
- CG13912 (uncharacterized protein): (embryonic stage 12, RNA in situ); (embryonic stage 14, RNA in situ); 4 more
- CG30440 (uncharacterized protein): (embryonic stage 15, RNA in situ); (embryonic stage 16, RNA in situ); 2 more
- CG31036 (uncharacterized protein): (embryonic stage 15, RNA in situ); (embryonic stage 16, RNA in situ); 2 more
- CG32486 (uncharacterized protein): (embryonic stage 16, RNA in situ); (embryonic stage 15, RNA in situ); 2 more
- CG4612 (uncharacterized protein): (embryonic stage 15, RNA in situ); (embryonic stage 16, RNA in situ); 2 more
- CG5888 (uncharacterized protein): (embryonic stage 12, RNA in situ); (embryonic stage 11, RNA in situ)
- CG5966 (uncharacterized protein): (embryonic stage 13, RNA in situ); (embryonic stage 15, RNA in situ); 2 more
- CG7675 (uncharacterized protein): (embryonic stage 12, RNA in situ); (embryonic stage 11, RNA in situ); 4 more
- chn (charlatan): (embryonic stage 11, RNA in situ); (embryonic stage 13, RNA in situ); 4 more
- ci (cubitus interruptus): (embryonic stage 16, RNA in situ); (embryonic stage 15, RNA in situ); 2 more
- Cont (Contactin): (embryonic stage 13, RNA in situ); (embryonic stage 16, RNA in situ); 2 more
- Cyp305a1 (Cytochrome P450 305a1): (embryonic stage 14, RNA in situ); (embryonic stage 13, RNA in situ); 2 more
- Dcp-1 (Death caspase-1): (embryonic stage 15, RNA in situ); (embryonic stage 16, RNA in situ); 2 more
- Delta (delta): (embryonic stage 12, RNA in situ); (embryonic stage 11, RNA in situ); 5 more
- disco (disconnected): (embryonic stage 11, RNA in situ) PMID:10525342; (embryonic stage 11, RNA in situ); 7 more
- dmrt99B (doublesex-Mab related 99B): (embryonic stage 14, RNA in situ); (embryonic stage 12, RNA in situ); 4 more
- Doa (Darkener of apricot): (embryonic stage 13, RNA in situ) PMID:11014821
- Doc1 (Dorsocross1): (embryonic stage 11, RNA in situ); (embryonic stage 12, RNA in situ)
- E(spl)m4-BFM (Enhancer of split m4, Bearded family member): (embryonic stage 12, RNA in situ) PMID:16453817; (embryonic stage 11, RNA in situ) PMID:16453817; 2 more
- E(spl)m5-HLH (Enhancer of split m5, helix-loop-helix): (embryonic stage 14, RNA in situ) PMID:16453817; (embryonic stage 14, RNA in situ); 8 more
- E(spl)m7-HLH (Enhancer of split m7, helix-loop-helix): (embryonic stage 16, RNA in situ); (embryonic stage 12, RNA in situ) PMID:16453817; 6 more
- E(spl)m8-HLH (Enhancer of split m8, helix-loop-helix): (embryonic stage 16, RNA in situ); (embryonic stage 11, RNA in situ) PMID:16453817; 6 more
- E(spl)mdelta-HLH (Enhancer of split mdelta, helix-loop-helix): (embryonic stage 13, RNA in situ); (embryonic stage 15, RNA in situ); 2 more
- E(spl)mgamma-HLH (Enhancer of split mgamma, helix-loop-helix): (embryonic stage 14, RNA in situ); (embryonic stage 15, RNA in situ); 2 more
- Ect3 (Ectoderm-expressed 3): (embryonic stage 12, RNA in situ); (embryonic stage 13, RNA in situ); 4 more
- ed (echinoid): (embryonic stage 16, RNA in situ); (embryonic stage 15, RNA in situ); 2 more
- Egfr (Epidermal growth factor receptor): (embryonic stage 11, RNA in situ); (embryonic stage 12, RNA in situ)
- Elba2 (Early boundary activity 2): (embryonic stage 12, RNA in situ); (embryonic stage 11, RNA in situ)
- emc (extra macrochaetae): (embryonic stage 8, RNA in situ) PMID:7947322; (embryonic stage 6, RNA in situ) PMID:7947322; 4 more
- ems (empty spiracles): (embryonic stage 12, RNA in situ) PMID:1376248
- erm (earmuff): (embryonic stage 11, RNA in situ); (embryonic stage 12, RNA in situ)
- Esp (Epidermal stripes and patches): (embryonic stage 11, RNA in situ); (embryonic stage 12, RNA in situ)
- eya (eyes absent): (embryonic stage 12, RNA in situ); (embryonic stage 11, RNA in situ); 4 more
- eyg (eyegone): (embryonic stage 11, RNA in situ); (embryonic stage 12, RNA in situ)
- Fas2 (Fasciclin 2): (embryonic stage 13, immunohistochemistry) PMID:10525342
- Fas3 (Fasciclin 3): (embryonic stage 16, RNA in situ); (embryonic stage 13, RNA in situ); 2 more
- fj (four-jointed): (embryonic stage 12, RNA in situ); (embryonic stage 11, RNA in situ)
- fkh (fork head): (embryonic stage 12, RNA in situ); (embryonic stage 11, RNA in situ)
- fra (frazzled): (embryonic stage 11, RNA in situ); (embryonic stage 12, RNA in situ)
- Gfat2 (Glutamine:fructose-6-phosphate aminotransferase 2): (embryonic stage 14, RNA in situ); (embryonic stage 13, RNA in situ); 2 more
- gl (glass): (embryonic stage 14, RNA in situ); (embryonic stage 13, RNA in situ); 4 more
- hid (head involution defective): (embryonic stage 12, RNA in situ); (embryonic stage 11, RNA in situ)
- hig (hikaru genki): (embryonic stage 12, RNA in situ); (embryonic stage 11, RNA in situ)
- Hmx (H6-like-homeobox): (embryonic stage 16, RNA in situ) PMID:11091080; (embryonic stage 15, RNA in situ) PMID:11091080; 2 more
- ImpL2 (Ecdysone-inducible gene L2): (embryonic stage 16, immunohistochemistry) PMID:8306886; (embryonic stage 17, immunohistochemistry) PMID:8306886
- Ip6k (Inositol hexakisphosphate kinase): (embryonic stage 16, RNA in situ); (embryonic stage 13, RNA in situ); 2 more
- jing (jing): (embryonic stage 11, RNA in situ); (embryonic stage 12, RNA in situ)
- Jupiter (jupiter): (embryonic stage 12, RNA in situ); (embryonic stage 15, RNA in situ); 4 more
- l(2)gl (lethal (2) giant larvae): (embryonic stage, protein expression) PMID:12222562
- link (link): (embryonic stage 11, RNA in situ); (embryonic stage 13, RNA in situ); 4 more
- lncRNA:roX1 (long non-coding RNA on the X 1): (embryonic stage 12, RNA in situ); (embryonic stage 11, RNA in situ)
- lola (longitudinals lacking): (embryonic stage 17, RNA in situ) PMID:8050351; (embryonic stage 16, RNA in situ) PMID:8050351
- mld (molting defective): (embryonic stage 14, RNA in situ); (embryonic stage 13, RNA in situ); 2 more
- mlt (mulet): (embryonic stage 13, RNA in situ); (embryonic stage 14, RNA in situ); 2 more
- nAChRbeta3 (nicotinic Acetylcholine Receptor beta3): (embryonic stage 12, RNA in situ); (embryonic stage 11, RNA in situ)
- neur (neuralized): (embryonic stage 12, RNA in situ); (embryonic stage 11, RNA in situ)
- nmo (nemo): (embryonic stage 16, RNA in situ); (embryonic stage 14, RNA in situ); 2 more
- noc (no ocelli): (embryonic stage 15, RNA in situ); (embryonic stage 16, RNA in situ); 2 more
- nop5 (nop5): (embryonic stage 15, RNA in situ); (embryonic stage 13, RNA in situ); 2 more
- Not1 (Not1): (embryonic stage 11, RNA in situ); (embryonic stage 12, RNA in situ)
- numb (numb): (embryonic stage 12, RNA in situ); (embryonic stage 11, RNA in situ)
- Ocho (ocho): (embryonic stage 11, RNA in situ); (embryonic stage 12, RNA in situ)
- pdm2 (POU domain protein 2): (embryonic stage 12, RNA in situ); (embryonic stage 11, RNA in situ)
- Phk-3 (Pherokine 3): (embryonic stage 16, RNA in situ); (embryonic stage 14, RNA in situ); 2 more
- Piezo (piezo): (embryonic stage 12, RNA in situ); (embryonic stage 11, RNA in situ)
- Pif1A (PFTAIRE-interacting factor 1A): (embryonic stage 11, RNA in situ); (embryonic stage 12, RNA in situ)
- Prx2 (Peroxiredoxin 2): (embryonic stage 15, RNA in situ); (embryonic stage 14, RNA in situ); 2 more
- Pura (Puratrophin-1-like): (embryonic stage 12, RNA in situ); (embryonic stage 11, RNA in situ)
- Pvf3 (PDGF- and VEGF-related factor 3): (embryonic stage 13, RNA in situ); (embryonic stage 11, RNA in situ); 4 more
- Rab5 (Rab5): (embryonic stage 15, RNA in situ); (embryonic stage 14, RNA in situ); 2 more
- Rfx (Rfx): (embryonic stage 15, RNA in situ); (embryonic stage 11, RNA in situ); 4 more
- RhoU (RhoU): (embryonic stage 12, RNA in situ); (embryonic stage 14, RNA in situ); 4 more
- RNaseZ (Ribonuclease Z): (embryonic stage 13, in situ reporter) PMID:23867108
- Rrp5 (Ribosomal RNA Processing 5): (embryonic stage 13, RNA in situ); (embryonic stage 15, RNA in situ); 2 more
- rump (rumpelstiltskin): (embryonic stage 12, RNA in situ); (embryonic stage 16, RNA in situ); 4 more
- S (Star): (embryonic stage 12, RNA in situ); (embryonic stage 13, RNA in situ); 5 more
- sano (serrano): (embryonic stage 11, RNA in situ); (embryonic stage 16, RNA in situ); 4 more
- Sans (Scaffold protein containing ankyrin repeats and SAM domain): (embryonic stage 16, RNA in situ); (embryonic stage 13, RNA in situ); 2 more
- scro (scarecrow): (embryonic stage 15, RNA in situ); (embryonic stage 12, RNA in situ); 4 more
- shf (shifted): (embryonic stage 15, RNA in situ); (embryonic stage 14, RNA in situ); 2 more
- shg (shotgun): (embryonic stage 13, RNA in situ); (embryonic stage 15, RNA in situ); 4 more
- Shrm (Shroom): (embryonic stage 14, RNA in situ); (embryonic stage 13, RNA in situ); 2 more
- sinu (sinuous): (embryonic stage 16, RNA in situ); (embryonic stage 15, RNA in situ); 2 more
- siz (schizo): (embryonic stage 11, RNA in situ); (embryonic stage 12, RNA in situ)
- skl (sickle): (embryonic stage 13, RNA in situ); (embryonic stage 15, RNA in situ); 4 more
- so (sine oculis): (embryonic stage 7, in situ reporter) PMID:18089014; (embryonic stage 11, in situ reporter) PMID:17785526; 11 more
- Tet (Ten-Eleven Translocation (TET) family protein): (embryonic stage 12, RNA in situ); (embryonic stage 11, RNA in situ)
- tld (tolloid): (embryonic stage 11, RNA in situ); (embryonic stage 12, RNA in situ)
- tll (tailless): (embryonic stage 14, RNA in situ) PMID:10357938; (embryonic stage 13, RNA in situ) PMID:10357938; 3 more
- toc (toucan): (embryonic stage 13, RNA in situ); (embryonic stage 15, RNA in situ); 2 more
- tok (tolkin): (embryonic stage 10, RNA in situ) PMID:7813777; (embryonic stage 11, RNA in situ) PMID:7813777
- toy (twin of eyeless): (embryonic stage 13, immunohistochemistry) PMID:19484263; (embryonic stage 15, RNA in situ); 5 more
- trbl (tribbles): (embryonic stage 11, RNA in situ); (embryonic stage 16, RNA in situ); 4 more
- trn (tartan): (embryonic stage 12, RNA in situ); (embryonic stage 11, RNA in situ)
- tutl (turtle): (embryonic stage 15, RNA in situ); (embryonic stage 13, RNA in situ); 2 more
- vimar (visceral mesodermal armadillo-repeats): (embryonic stage 12, RNA in situ); (embryonic stage 11, RNA in situ)
- Vsx1 (Visual system homeobox 1): (embryonic stage 11, immunohistochemistry); (embryonic stage 12, RNA in situ); 3 more
- wg (wingless): (embryonic stage 12, RNA in situ); (embryonic stage 11, RNA in situ)
- Wnt4 (Wnt oncogene analog 4): (embryonic stage 11, RNA in situ); (embryonic stage 15, RNA in situ); 4 more
- wrm1 (wurmchen 1): (embryonic stage 13, RNA in situ); (embryonic stage 14, RNA in situ); 2 more
- wrm2 (wurmchen 2): (embryonic stage 14, RNA in situ); (embryonic stage 15, RNA in situ); 2 more
- yin (yin): (embryonic stage 11, RNA in situ); (embryonic stage 12, RNA in situ)

Further genes annotated to more specific terms (1):
twz
